# positive regulation of epinephrine secretion

Organism: Sus scrofa
Source: Gene Ontology annotations
Aspect: biological process
Evidence codes: IEA electronic annotation; ISS sequence or structural similarity

Any process that activates or increases the frequency, rate or extent of the regulated release of epinephrine.

Genes annotated directly (1):
- CARTPT (CART prepropeptide): involved in, IEA; ISS

Identifier: GO:0032812
Synonyms: positive regulation of adrenaline secretion; up regulation of epinephrine secretion; up-regulation of epinephrine secretion; upregulation of epinephrine secretion
Parent terms: is a regulation of epinephrine secretion; is a positive regulation of catecholamine secretion
Regulates: positively regulates epinephrine secretion
